Gene set: ATP-dependent helicase activity (GO:0008026)
Species: Caenorhabditis elegans
Database: WormEnrichr library GO Molecular Function 2018
Set type: genes annotated to a Gene Ontology molecular function

Genes (19):
- C08F8.2 (ATP-dependent RNA helicase SUV3 homolog, mitochondrial)
- ruvb-1 (RuvB-like 1)
- xpd-1 (General transcription and DNA repair factor IIH helicase subunit XPD)
- rtel-1 (Regulator of telomere elongation helicase 1 homolog)
- ddx-15 (Pre-mRNA-splicing factor ATP-dependent RNA helicase ddx-15;RNA helicase)
- snrp-200 (U5 small nuclear ribonucleoprotein 200 kDa helicase)
- rha-1 (ATP-dependent RNA helicase A;RNA helicase)
- skih-2 (Helicase SKI2W)
- smg-2 (Regulator of nonsense transcripts 1)
- vbh-1 (RNA helicase)
- eri-7 (Enhanced RNAI (RNA interference))
- chl-1 (ATP-dependent DNA helicase chl-1)
- rad-50 (DNA repair protein rad-50;Zinc-hook domain-containing protein)
- ythc-2 (putative ATP-dependent RNA helicase spindle-E)
- ruvb-2 (RuvB-like 2)
- mtr-4 (mRNA transport homolog 4)
- dog-1 (Helicase ATP-binding domain-containing protein)
- Y54E2A.4 (Activating signal cointegrator 1 complex subunit 3;SEC63 domain-containing protein)
- xpb-1 (General transcription and DNA repair factor IIH helicase/translocase subunit XPB)
